# hydrocele

Organism: Homo sapiens
Source: Harmonizome dataset DISEASES Text-mining Gene-Disease Association Evidence Scores
Set type: disease
Association: gene-disease associations from automated text-mining of biomedical literature
Measurement: association by text-mining

Genes (70):
GRB2, MFF, XAGE2, XKR6, OBSL1, AFP, TRPC4AP, CALB2, A1CF, MYH1, VSX1, CUL7, PXDN, RXFP2, MYH2, AMHR2, FLT4, PTGER4, GML, AQP1, COL8A2, PAX2, PINX1, SOX3, MLC1,
TNKS, ITGA3, SIX5, UBR5, STAB2, PDSS1, CD151, ICAM2, TLR2, AQP3, ROCK1P1, ACKR5, SRCIN1, NOD1, ROCK1, MYH7, SPTB, VEGFA, TNFRSF18, ITGA2, AMD1, CHIT1, COL4A3, ITGA5, TLR1,
MCM8, CALD1, MYH11, LIG3, ZEB1, MCAM, GATA4, KRT7, NR0B1, VCL, PAX8, MYH6, CD86, LAMA2, PAX5, CD9, EDN1, SOX9, MMP12, KMT2A
